Gene set: Regulation of Nuclear Cell Cycle DNA Replication (GO:0033262)
Species: Homo sapiens
Database: Enrichr library GO Biological Process 2026
Set type: genes annotated to a Gene Ontology biological process
Resource: http://www.geneontology.org/

Genes (9):
- INO80 (INO80 complex ATPase subunit)
- TIPIN (TIMELESS interacting protein)
- ATRX (ATRX chromatin remodeler)
- DBF4B (DBF4B-CDC7 kinase regulatory subunit)
- DBF4 (DBF4-CDC7 kinase regulatory subunit)
- WIZ (WIZ zinc finger)
- AICDA (activation induced cytidine deaminase)
- CDC7 (cell division cycle 7)
- NUGGC (nuclear GTPase, germinal center associated)
